microRNA set: cell activation involved in immune response (GO:0002263)
Species: Homo sapiens
Database: miEAA, GO Annotations indirect mature

microRNAs (14):
hsa-miR-93-5p hsa-let-7b-5p hsa-miR-20a-5p hsa-let-7f-5p hsa-miR-377-3p hsa-miR-7-5p hsa-miR-106b-5p hsa-miR-485-5p hsa-miR-193b-3p hsa-miR-519d-3p hsa-let-7a-5p hsa-miR-485-3p hsa-miR-20b-5p hsa-miR-17-5p
